GO term: establishment of protein localization to vacuole
Species: Aspergillus nidulans FGSC A4
Database: Gene Ontology annotations
Description: The directed movement of a protein to a specific location in a vacuole.
Identifier: GO:0072666
Synonyms: establishment of protein localisation to vacuole
Parent terms: is a establishment of protein localization to organelle
Child terms with annotated genes: protein targeting to vacuole (18); protein transport to vacuole involved in ubiquitin-dependent protein catabolic process via the multivesicular body sorting pathway (14)
Aspect: biological process
Evidence codes: IEA electronic annotation

Genes annotated directly: involved in, IEA (4):
ANIA_01293, ANIA_02521, ANIA_07106, ANIA_10129

Further genes annotated to more specific terms (26):
- vps27 (ESCRT-0 subunit protein VPS27)
- ANIA_05710 (VHS domain protein)
- AN5812
- ANIA_06531 (protein vps45)
- ANIA_03643 (putative endosomal peripheral membrane protein (Mon2))
- ANIA_04915 (Rab family GTPase rabA)
- ANIA_00831 (SSH4 family protein)
- ANIA_00576 (ubiquitin-binding serine/threonine protein kinase VPS15)
- ANIA_05912 (Arf family GTPase ARL1)
- snf7
- ANIA_06898 (ESCRT-III subunit protein DID4)
- ANIA_08291 (putative AP-3 complex subunit delta)
- mon1
- bro1 (putative signal transduction protein BroA)
- ANIA_00777 (uncharacterized protein)
- vps10
- ANIA_07037 (ESCRT-II subunit protein VPS36)
- ANIA_00244 (CORVET complex membrane-binding subunit VPS8)
- ANIA_03842 (Rab family GTPase rabB)
- ANIA_06920 (ESCRT-III subunit protein VPS24)
- mvp1 (sorting nexin Mvp1)
- hulA
- ANIA_10407 (ZZ type zinc finger domain protein)
- hse1
- ANIA_03003 (putative endosome-associated ubiquitin isopeptidase (AmsH))
- ANIA_04876 (protein vps41)
